DUSP2 (Homo sapiens): relations recorded in curated interaction databases

DUSP2 interacts with ABHD14B (BioGRID) [PMID 27432908]; ACAD9 (BioGRID) [PMID 28675297]; ACP1 (BioGRID) [PMID 27432908]; AIP (BioGRID) [PMID 27432908]; ANKHD1 (BioGRID) [PMID 28675297]; AP3S1 (BioGRID) [PMID 27432908]; ASCC3 (BioGRID) [PMID 28675297]; ATP2B1 (BioGRID) [PMID 28675297]; ATXN1 (BioGRID) [PMID 29852174]; CHCHD4 (BioGRID) [PMID 27432908]; DCAF1 (BioGRID) [PMID 28675297]; DICER1 (BioGRID) [PMID 28675297]; DUSP3 (BioGRID) [PMID 27432908]; ECPAS (BioGRID) [PMID 28675297]; EIF5A (BioGRID) [PMID 27432908]; ESPL1 (BioGRID) [PMID 28675297]; FANCI (BioGRID) [PMID 28675297]; FAR1 (BioGRID) [PMID 28675297]; FKBP5 (BioGRID) [PMID 27432908]; GCN1 (BioGRID) [PMID 28675297]; IPO5 (BioGRID) [PMID 28675297]; LRPPRC (BioGRID) [PMID 28675297]; LTN1 (BioGRID) [PMID 28675297]; MAP2K3 (BioGRID) [PMID 27432908]; MAPK1 (IntAct/BioGRID/HPRD) [PMID 16288922, 27432908, 27880917, 28675297].
DUSP2 interacts with MAPK11 (BioGRID) [PMID 27432908]; MAPK14 (BioGRID/HPRD) [PMID 7535770, 27432908, 28675297]; MAPK3 (IntAct) [PMID 20347885]; MAPK4 (BioGRID) [PMID 27432908]; MON2 (BioGRID) [PMID 28675297]; NME1 (BioGRID) [PMID 27432908]; NUP133 (BioGRID) [PMID 28675297]; NUP188 (BioGRID) [PMID 28675297]; NUP205 (BioGRID) [PMID 28675297]; PARK7 (BioGRID) [PMID 27432908]; POLE (BioGRID) [PMID 28675297]; PRDX5 (BioGRID) [PMID 27432908]; PRKDC (BioGRID) [PMID 28675297]; PRPF8 (BioGRID) [PMID 28675297]; PSME3 (BioGRID) [PMID 28675297]; PTGES3 (BioGRID) [PMID 27432908]; RAF1 (BioGRID) [PMID 28675297]; RANBP2 (BioGRID) [PMID 28675297]; RIGI (BioGRID) [PMID 32513696]; RPAP1 (BioGRID) [PMID 28675297]; SEC16A (BioGRID) [PMID 28675297]; SKIC3 (BioGRID) [PMID 28675297]; SLC6A4 (BioGRID) [PMID 28675297]; SMC1A (BioGRID) [PMID 28675297]; SNRNP200 (BioGRID) [PMID 28675297].
DUSP2 interacts with STAT1 (BioGRID) [PMID 12270932]; SYN1 (BioGRID) [PMID 33961781]; SYN2 (BioGRID) [PMID 33961781]; SYN3 (BioGRID) [PMID 33961781]; TELO2 (BioGRID) [PMID 28675297]; THTPA (BioGRID) [PMID 27432908]; TMEM126A (BioGRID) [PMID 27432908]; TMEM131L (BioGRID) [PMID 28675297]; UBL4A (BioGRID) [PMID 27432908]; UBR4 (BioGRID) [PMID 28675297]; UBR5 (BioGRID) [PMID 28675297]; UQCRFS1P1 (BioGRID) [PMID 27432908]; USP11 (BioGRID) [PMID 28675297]; USP7 (BioGRID) [PMID 36243803]; VPS4A (BioGRID) [PMID 27432908]; XPOT (BioGRID) [PMID 28675297]; ZFP36 (BioGRID) [PMID 21784977].